# Stem cell, Liver, Hepatobiliary tumor

Organism: Homo sapiens
Source: CellMarker 2.0
Tissue: Liver
Condition: Hepatobiliary tumor

Marker genes (3):
- CD44 (CD44 molecule (IN blood group)): experiment (PMID 34105295)
- EPCAM (epithelial cell adhesion molecule): experiment (PMID 34105295)
- PROM1 (prominin 1): experiment (PMID 34105295)

Cell Ontology: CL:0000034
Papers: Single-Cell Transcriptome Analysis Uncovers Intratumoral Heterogeneity and Underlying Mechanisms for Drug Resistance in Hepatobiliary Tumor Organoids. Advanced science (Weinheim, Baden-Wurttemberg, Germany) 2021 (PMID 34105295)
